microRNA set: frizzled binding (GO:0005109)
Species: Mus musculus
Database: miEAA, GO Annotations indirect mature

microRNAs (80):
mmu-miR-106a-5p, mmu-miR-1187, mmu-miR-1192, mmu-miR-1195, mmu-miR-1198-5p, mmu-miR-126a-3p, mmu-miR-129-1-3p, mmu-miR-129-2-3p, mmu-miR-135a-5p, mmu-miR-139-5p, mmu-miR-140-5p, mmu-miR-142a-5p, mmu-miR-146a-5p, mmu-miR-148a-3p, mmu-miR-149-5p, mmu-miR-154-5p, mmu-miR-155-5p, mmu-miR-15a-5p, mmu-miR-16-5p, mmu-miR-17-5p, mmu-miR-181a-5p, mmu-miR-183-5p, mmu-miR-1941-3p, mmu-miR-19a-3p, mmu-miR-19b-3p,
mmu-miR-1a-3p, mmu-miR-200b-3p, mmu-miR-206-3p, mmu-miR-20a-5p, mmu-miR-223-3p, mmu-miR-26a-5p, mmu-miR-27a-3p, mmu-miR-297a-5p, mmu-miR-3059-5p, mmu-miR-3064-5p, mmu-miR-3072-3p, mmu-miR-3076-5p, mmu-miR-3082-5p, mmu-miR-3085-3p, mmu-miR-3089-5p, mmu-miR-30e-5p, mmu-miR-3113-5p, mmu-miR-324-3p, mmu-miR-335-3p, mmu-miR-340-5p, mmu-miR-344d-3p, mmu-miR-344e-3p, mmu-miR-3473c, mmu-miR-369-3p, mmu-miR-370-3p,
mmu-miR-374b-5p, mmu-miR-3966, mmu-miR-410-3p, mmu-miR-448-3p, mmu-miR-466a-5p, mmu-miR-466d-5p, mmu-miR-466e-5p, mmu-miR-466i-5p, mmu-miR-466k, mmu-miR-466l-5p, mmu-miR-466p-5p, mmu-miR-493-3p, mmu-miR-494-3p, mmu-miR-495-3p, mmu-miR-511-3p, mmu-miR-5125, mmu-miR-541-5p, mmu-miR-654-3p, mmu-miR-669b-5p, mmu-miR-669h-3p, mmu-miR-669i, mmu-miR-669j, mmu-miR-669k-3p, mmu-miR-675-3p, mmu-miR-742-3p,
mmu-miR-758-3p, mmu-miR-7b-5p, mmu-miR-804, mmu-miR-9-5p, mmu-miR-98-5p
